decreased circulating glucocorticoid level
Mus musculus, Mouse Genome Informatics, Mammalian Phenotype annotations of single-gene genotypes

less than normal blood concentration of the corticosteroids regulating carbohydrate metabolism and exhibiting anti-inflammatory activity

Identifier: MP:0003368
Parent terms: is a abnormal circulating glucocorticoid level; is a decreased circulating hormone level
Child terms with annotated genes: decreased circulating corticosterone level (41)

Genes whose perturbation gives this phenotype (1):
- Gal (galanin and GMAP prepropeptide): Gal<tm1Wyn>/Gal<tm1Wyn> PMID:12845222

Further genes annotated to more specific terms (41):
- Acd (adrenocortical dysplasia)
- Armc5 (armadillo repeat containing 5)
- Avpr1b (arginine vasopressin receptor 1B)
- Clock (clock circadian regulator)
- Crebrf (CREB3 regulatory factor)
- Crh (corticotropin releasing hormone)
- Crhr1 (corticotropin releasing hormone receptor 1)
- Crtc2 (CREB regulated transcription coactivator 2)
- Cyp11a1 (cytochrome P450, family 11, subfamily a, polypeptide 1)
- Cyp11b1 (cytochrome P450, family 11, subfamily b, polypeptide 1)
- Fkbp5 (FK506 binding protein 5)
- Gramd1b (GRAM domain containing 1B)
- Gramd1c (GRAM domain containing 1C)
- Gt(ROSA)26Sor (gene trap ROSA 26, Philippe Soriano)
- H6pd (hexose-6-phosphate dehydrogenase (glucose 1-dehydrogenase))
- Hmgn1 (high mobility group nucleosomal binding domain 1)
- Hmgn3 (high mobility group nucleosomal binding domain 3)
- Hsd11b1 (hydroxysteroid 11-beta dehydrogenase 1)
- Ifitm1 (interferon induced transmembrane protein 1)
- Il1b (interleukin 1 beta)
- Ldlr (low density lipoprotein receptor)
- Lipc (lipase C, hepatic type)
- Mc2r (melanocortin 2 receptor)
- Mpzl3 (myelin protein zero-like 3)
- Mrap (melanocortin 2 receptor accessory protein)
- Ndufa1 (NADH:ubiquinone oxidoreductase subunit A1)
- Nmu (neuromedin U)
- Nnt (nicotinamide nucleotide transhydrogenase)
- Npy2r (neuropeptide Y receptor Y2)
- Nr3c1 (nuclear receptor subfamily 3, group C, member 1)
- Ntrk2 (neurotrophic tyrosine kinase, receptor, type 2)
- Pomc (pro-opiomelanocortin-alpha)
- Prlhr (prolactin releasing hormone receptor)
- Selenom (selenoprotein M)
- Slc23a2 (solute carrier family 23 (nucleobase transporters), member 2)
- Star (steroidogenic acute regulatory protein)
- Tacr1 (tachykinin receptor 1)
- Tbx19 (T-box 19)
- Tlr2 (toll-like receptor 2)
- Tsc22d3 (TSC22 domain family, member 3)
- Zscan10 (zinc finger and SCAN domain containing 10)
